Kinase: WNK1 (WNK lysine deficient protein kinase 1)
Organism: Homo sapiens
Source: KEA3, PhosD.All library
Content: substrates predicted by PhosD

Predicted substrates (206):
ABL1, AFAP1, AJUBA, AKT3, ALK, ANKRD28, ANKRD40, ARAF, ARHGAP9, ARHGEF2, ARRB1, ARRB2, ATM, AURKA, BARD1, BRAF, BSG, CAB39, CD19, CDK2, CDKN2A, CHEK2, CHUK, CILK1, CLTC,
CSNK2A1, CTNNB1, CYTH1, DAB2, DAPK1, DCC, DGKI, DGKZ, DYRK1B, DYSF, ECT2, EGFR, EIF3K, ENAH, EPB41L2, EPHA4, EPHA8, EPOR, ERBB2, ERBB4, ETS1, EZR, FCGR2B, FHL2, FHL3,
FHOD1, FLNA, FLNC, FN1, FRS2, FYN, GAB1, GAB2, GRB10, GRK2, GSK3A, GSK3B, HIPK3, HLCS, IBTK, IFNAR1, IGF1R, IKBKB, IL6ST, INSR, IRAK1, IRS1, ITGB4, JAK2, JUP,
KCNJ4, KIFAP3, KSR1, KSR2, L1CAM, LASP1, LATS1, LCK, LCP2, LIFR, LIMD1, LMTK1, LPP, LYN, MALT1, MAP2K1, MAP2K2, MAP2K4, MAP3K1, MAP3K10, MAP3K3, MAPK1, MAPK12, MAPK14, MAPK3,
MAPK8, MAPK9, MAPKAPK2, MAPKAPK5, MKNK1, MKNK2, MMS19, MTOR, MTPN, MYBBP1A, NEDD4L, NEK1, NEK2, NOTCH1, NTRK3, NUMB, OTOF, OXSR1, PAK2, PASK, PDPK1, PECAM1, PIK3CA, PIK3CB, PLCB1,
PLD2, PLK3, PPFIA1, PPP2R1A, PPP2R1B, PPP2R5A, PPP2R5B, PPP2R5C, PRKCA, PRKCB, PRKCD, PRKCE, PRKCH, PRKCI, PRKCQ, PRKCZ, PRKDC, PTK2B, PTPN14, PTPRB, PVR, PXN, RAF1, RANBP1, RASAL3,
RASGRP1, RASGRP3, RBPJ, RET, RIPOR2, RPS6KA1, RPS6KA2, RPS6KA3, RPS6KA4, RPS6KB1, RPTOR, RUNX2, RYK, SGK1, SHANK1, SHANK3, SHC1, SLC12A1, SLC12A2, SLC12A6, SMURF1, SOS1, SRC, STAT1, STAT3,
STAT5A, STAT5B, STK16, STK36, STK38, STK39, SUFU, SYK, TES, TFCP2, TGFB1I1, TGFBR1, TGFBR2, TGM2, TIAM1, TNIK, TNKS2, TNS1, TP53, TRIP6, TSC2, UPF2, VASP, VAV1, VAV3,
VCAM1, VHL, WNK1, WNK4, WTIP, ZYX
